phosphoenolpyruvate carboxykinase (GTP) activity
Macaca mulatta, Gene Ontology annotations

Catalysis of the reaction: GTP + oxaloacetate = GDP + phosphoenolpyruvate + CO2.

Identifier: GO:0004613
Synonyms: phosphoenolpyruvate carboxylase (GTP)
Parent terms: is a phosphoenolpyruvate carboxykinase activity
Aspect: molecular function
Evidence codes: IBA biological aspect of ancestor; IEA electronic annotation

Genes annotated directly (2):
- PCK1 (phosphoenolpyruvate carboxykinase 1): enables, IBA; IEA
- PCK2 (phosphoenolpyruvate carboxykinase 2, mitochondrial): enables, IBA; IEA
